protein localization to cell surface
Homo sapiens, miEAA, miRPathDB GO Biological process mature

microRNAs (3):
- hsa-miR-17-3p
- hsa-miR-22-3p
- hsa-miR-184
